# proteasome core complex, beta-subunit complex

Organism: Macaca mulatta
Source: Gene Ontology annotations
Aspect: cellular component
Evidence codes: IBA biological aspect of ancestor; IEA electronic annotation

The proteasome core subcomplex that constitutes the two inner rings of the proteasome core complex. An example of this component is found in Mus musculus.

Genes annotated directly (2):
- PSMB3 (proteasome 20S subunit beta 3): part of, IEA
- PSMB4 (proteasome 20S subunit beta 4): part of, IBA; IEA

Genes annotated directly: part of, IBA (7):
- PSMB10 (proteasome 20S subunit beta 10)
- PSMB11 (proteasome subunit beta 11)
- PSMB2 (proteasome 20S subunit beta 2)
- PSMB5 (proteasome 20S subunit beta 5)
- PSMB6 (proteasome 20S subunit beta 6)
- PSMB7 (proteasome 20S subunit beta 7)
- PSMB9 (proteasome 20S subunit beta 9)

Identifier: GO:0019774
Parent terms: is a protein-containing complex; part of intracellular anatomical structure; part of proteasome core complex
